Disease: immunodeficiency 117
Species: Homo sapiens
Database: Alliance of Genome Resources disease annotations
Description: A T cell and NK cell immunodeficiency that is characterized by increased susceptibility to disseminated mycobacterial infection apparent in early childhood and that has material basis in homozygous mutation in the IRF1 gene on chromosome 5q31.
Identifier: DOID:0061083
Synonyms: IMD117; Immunodeficiency 117, mycobacteriosis, autosomal recessive
Parent terms: is a autosomal recessive disease; is a T cell and NK cell immunodeficiency; is a Nontuberculous Mycobacterium Infections
Evidence codes: IAGP association of genotype and phenotype

Associated genes (1):
- IRF1 (interferon regulatory factor 1): implicated, IAGP
